glutathione metabolic process (GO:0006749)
Saccharomyces cerevisiae, YeastEnrichr library GO Biological Process 2018

Set type: genes annotated to a Gene Ontology biological process

Genes (22):
- TRX2 (thioredoxin TRX2)
- GCG1 (gamma-glutamylcyclotransferase)
- DUG1 (metallodipeptidase)
- ECM38 (gamma-glutamyltransferase)
- OXP1 (5-oxoprolinase)
- GTT2 (glutathione transferase GTT2)
- YGR201C (uncharacterized protein)
- GTO1 (omega-class glutathione transferase)
- GRX2 (dithiol glutaredoxin GRX2)
- TEF4 (translation elongation factor EF1B gamma)
- GLR1 (glutathione-disulfide reductase GLR1)
- GTO3 (omega-class glutathione transferase)
- YFH1 (ferroxidase)
- YCF1 (ATP-binding cassette glutathione S-conjugate transporter YCF1)
- GSH2 (glutathione synthase)
- GLO1 (lactoylglutathione lyase GLO1)
- CAM1 (translation elongation factor EF1B gamma)
- DUG2 (glutamine amidotransferase subunit DUG2)
- DUG3 (glutamine amidotransferase subunit DUG3)
- GSH1 (glutamate--cysteine ligase)
- ECM4 (S-glutathionyl-(chloro)hydroquinone reductase)
- GTT1 (bifunctional glutathione transferase/peroxidase)
